Organism: Homo sapiens
Source: Probes & Drugs

Targets (11):
- HDAC1 (histone deacetylase 1): biochemical pActivity 5.95
- HDAC4 (histone deacetylase 4): cellular pActivity 5.95
- HDAC6 (histone deacetylase 6): cellular pActivity 5.95
- HDAC3 (histone deacetylase 3): cellular pActivity 5.95
- HDAC11 (histone deacetylase 11): cellular pActivity 5.95
- HDAC8 (histone deacetylase 8): cellular pActivity 5.95
- HDAC10 (histone deacetylase 10): cellular pActivity 5.95
- HDAC5 (histone deacetylase 5): cellular pActivity 5.95
- HDAC7 (histone deacetylase 7): cellular pActivity 5.95
- HDAC2 (histone deacetylase 2): cellular pActivity 5.95
- HDAC9 (histone deacetylase 9): cellular pActivity 5.95

Compound: PD187423
